Organism: Homo sapiens
Source: Human Phenotype Ontology gene annotations

Genes with this phenotype in their diseases (3):
- MPV17 (mitochondrial inner membrane protein MPV17): mitochondrial DNA depletion syndrome 6 (hepatocerebral type) (OMIM:256810, 1/1)
- CPT1C (carnitine palmitoyltransferase 1C): hereditary spastic paraplegia 73 (OMIM:616282, 2/5)
- RNU4-2 (RNA, U4 small nuclear 2): neurodevelopmental disorder with hypotonia, brain anomalies, distinctive facies, and absent language (OMIM:620851, 1/11)

Phenotype: Claw toe deformity
Claw toes are characterized by hyperextension at the metatarsal-phalangeal joints and flexion of the interphalangeal joints.
Identifier: HP:0034397
Parent terms: is a Toe deformity
